GO term: serotonin uptake
Species: Homo sapiens
Database: Gene Ontology annotations
Description: The directed movement of serotonin into a cell, typically presynaptic neurons or glial cells. Serotonin (5-hydroxytryptamine) is a monoamine neurotransmitter occurring in the peripheral and central nervous systems.
Identifier: GO:0051610
Synonyms: 5-HT uptake; 5-hydroxytryptamine uptake; 5HT uptake; serotonin import
Parent terms: is a organic hydroxy compound transport; is a nitrogen compound transport; is a neurotransmitter reuptake
Aspect: biological process
Evidence codes: IBA biological aspect of ancestor; IDA direct assay; IEA electronic annotation; IMP mutant phenotype; ISS sequence or structural similarity; TAS traceable author statement

Genes annotated directly (9):
- SLC18A1 (solute carrier family 18 member A1): involved in, IDA PMID:16326835; IDA PMID:23337945; IDA PMID:8643547; IEA
- SLC18A2 (solute carrier family 18 member A2): involved in, IDA PMID:23363473; IDA PMID:8643547
- SLC18A3 (solute carrier family 18 member A3): involved in, IDA PMID:25355561
- SLC18B1 (solute carrier family 18 member B1): involved in, IDA PMID:25355561
- SLC22A1 (solute carrier family 22 member 1): involved in, IDA PMID:24688079; IEA
- SLC22A2 (solute carrier family 22 member 2): involved in, IDA PMID:9687576; IEA
- SLC22A3 (solute carrier family 22 member 3): involved in, IDA (has target start location external side of plasma membrane; has target end location cytoplasmic side of plasma membrane) PMID:20858707
- SLC29A4 (solute carrier family 29 member 4): involved in, IDA PMID:20858707; ISS (has input serotonin; occurs in choroid plexus); ISS (occurs in brain); IEA
- SLC6A4 (solute carrier family 6 member 4): acts upstream of or within, IDA PMID:16024787 | involved in, IDA PMID:16870614; IDA PMID:17506858; IDA PMID:18317590; IDA PMID:21730057; 7 more
